Organism: Homo sapiens
Source: Enrichr library lncHUB lncRNA Co-Expression
Set type: genes whose expression correlates most with the named gene across public RNA-seq samples
Resource: https://amp.pharm.mssm.edu/lnchub/

Genes (100):
- ABHD1 (abhydrolase domain containing 1)
- ALKBH7 (alkB homolog 7, RNA demethylase)
- AMOTL2 (angiomotin like 2)
- ANKS3 (ankyrin repeat and sterile alpha motif domain containing 3)
- ARL16 (ARF like GTPase 16)
- ARL6IP4 (ARF like GTPase 6 interacting protein 4)
- ATP5F1D (ATP synthase F1 subunit delta)
- ATP5ME (ATP synthase membrane subunit e)
- BAD (BCL2 associated agonist of cell death)
- BCL7C (BAF chromatin remodeling complex subunit BCL7C)
- BLOC1S1 (biogenesis of lysosomal organelles complex 1 subunit 1)
- BRICD5 (BRICHOS domain containing 5)
- C11orf68 (chromosome 11 open reading frame 68)
- CALB2 (calbindin 2)
- CCDC106 (coiled-coil domain containing 106)
- CCS (copper chaperone for superoxide dismutase)
- CHMP6 (charged multivesicular body protein 6)
- COA8 (cytochrome c oxidase assembly factor 8)
- COMMD6 (COMM domain containing 6)
- COPS9 (COP9 signalosome subunit 9)
- CRIM1 (cysteine rich transmembrane BMP regulator 1)
- CUEDC2 (CUE domain containing 2)
- CZIB (CXXC motif containing zinc binding protein)
- DEMA1 (DPM1 ER membrane anchor 1)
- DOC2A (double C2 domain alpha)
- DPCD (deleted in primary ciliary dyskinesia homolog (mouse))
- ECI1 (enoyl-CoA delta isomerase 1)
- EFEMP2 (EGF-like fibulin extracellular matrix protein 2)
- ELOB (elongin B)
- ENKD1 (enkurin domain containing 1)
- FAM229B (family with sequence similarity 229 member B)
- FBXO2 (F-box protein 2)
- FBXO44 (F-box protein 44)
- FDX2 (ferredoxin 2)
- FIS1 (fission, mitochondrial 1)
- FUZ (fuzzy planar cell polarity protein)
- GALNT9 (polypeptide N-acetylgalactosaminyltransferase 9)
- GLIS2 (GLIS family zinc finger 2)
- GPR137 (G protein-coupled receptor 137)
- HCFC1R1 (host cell factor C1 regulator 1)
- HEXIM2 (HEXIM P-TEFb complex subunit 2)
- HINT2 (histidine triad nucleotide binding protein 2)
- HSD11B1L (hydroxysteroid 11-beta dehydrogenase 1 like)
- HYI (hydroxypyruvate isomerase (putative))
- IFT43 (intraflagellar transport 43)
- ISOC2 (isochorismatase domain containing 2)
- KCTD2 (potassium channel tetramerization domain containing 2)
- LAMTOR4 (late endosomal/lysosomal adaptor, MAPK and MTOR activator 4)
- LTC4S (leukotriene C4 synthase)
- MAP3K12 (mitogen-activated protein kinase kinase kinase 12)
- MCRIP1 (MAPK regulated corepressor interacting protein 1)
- MED11 (mediator complex subunit 11)
- METTL26 (methyltransferase like 26)
- MICOS13 (mitochondrial contact site and cristae organizing system subunit 13)
- MMP24 (matrix metallopeptidase 24)
- MMP24OS (MMP24 opposite strand)
- MRPL27 (mitochondrial ribosomal protein L27)
- MRPL28 (mitochondrial ribosomal protein L28)
- MRPL53 (mitochondrial ribosomal protein L53)
- MSRB2 (methionine sulfoxide reductase B2)
- MYG1 (MYG1 exonuclease)
- MYL5 (myosin light chain 5)
- NAA38 (N-alpha-acetyltransferase 38, NatC auxiliary subunit)
- NDUFA13 (NADH:ubiquinone oxidoreductase subunit A13)
- NDUFA2 (NADH:ubiquinone oxidoreductase subunit A2)
- NDUFA3 (NADH:ubiquinone oxidoreductase subunit A3)
- NDUFAF8 (NADH:ubiquinone oxidoreductase complex assembly factor 8)
- NDUFB1 (NADH:ubiquinone oxidoreductase subunit B1)
- NDUFB10 (NADH:ubiquinone oxidoreductase subunit B10)
- NDUFB7 (NADH:ubiquinone oxidoreductase subunit B7)
- NT5C (5', 3'-nucleotidase, cytosolic)
- PALM (paralemmin)
- PET100 (PET100 cytochrome c oxidase chaperone)
- PFDN5 (prefoldin subunit 5)
- PJVK (pejvakin)
- PLLP (plasmolipin)
- POU3F3 (POU class 3 homeobox 3)
- RNASEH2C (ribonuclease H2 subunit C)
- RNF181 (ring finger protein 181)
- RSPH14 (radial spoke head 14 homolog)
- SAMD14 (sterile alpha motif domain containing 14)
- SIRT3 (sirtuin 3)
- SMTNL2 (smoothelin like 2)
- SNRNP35 (small nuclear ribonucleoprotein U11/U12 subunit 35)
- SPAG7 (sperm associated antigen 7)
- STX8 (syntaxin 8)
- TCEA2 (transcription elongation factor A2)
- TMEM219 (transmembrane protein 219)
- TMEM256 (transmembrane protein 256)
- TRAPPC2L (trafficking protein particle complex subunit 2L)
- TREH (trehalase)
- TSR3 (TSR3 ribosome maturation factor)
- UPK3B (uroplakin 3B)
- UROD (uroporphyrinogen decarboxylase)
- USE1 (unconventional SNARE in the ER 1)
- VPS37D (VPS37D subunit of ESCRT-I)
- ZNF32 (zinc finger protein 32)
- ZNF358 (zinc finger protein 358)
- ZNF688 (zinc finger protein 688)
- ZNHIT1 (zinc finger HIT-type containing 1)

Set: CRIM1-DT
